Organism: Macaca mulatta
Source: Gene Ontology annotations
Aspect: biological process
Evidence codes: IBA biological aspect of ancestor; IEA electronic annotation; ISS sequence or structural similarity

Genes annotated directly (2):
- RAMP2 (receptor activity modifying protein 2): involved in, IEA; ISS
- TBCD (tubulin folding cofactor D): involved in, IBA

Genes annotated directly: involved in, IEA (8):
ACTB, CTNNB1, DSG3, HIPK1, JAM3, PAK2, SMAD7, VCL

GO term: adherens junction assembly
The aggregation, arrangement and bonding together of a set of components to form an adherens junction. An adherens junction is a cell-cell junction composed of the epithelial cadherin-catenin complex at which the cytoplasmic face of the plasma membrane is attached to actin filaments.
Identifier: GO:0034333
Synonyms: adherens junction formation
Parent terms: is a cell-cell junction assembly; is a adherens junction organization
